Set: GOBP_IMMUNOGLOBULIN_V_D_J_RECOMBINATION
Species: Homo sapiens
Database: MSigDB 2026.2.Hs, GO biological process
Description: immunoglobulin V(D)J recombination
Exact source: GO:0033152

Members (10):
YY1, SMC2, NHEJ1, PRKDC, CYREN, NCAPH, SMC4, TCF3, XRCC4, LIG4
